GO term: cyclin D1-CDK6 complex
Species: Homo sapiens
Database: Gene Ontology annotations
Description: A protein complex consisting of cyclin D1 and cyclin-dependent kinase 6 (CDK6). Cyclins are characterized by periodicity in protein abundance throughout the cell cycle. Cyclin-dependent kinases represent a family of serine/threonine protein kinases that become active upon binding to a cyclin regulatory partner.
Identifier: GO:0097131
Parent terms: is a cyclin-dependent protein kinase holoenzyme complex
Aspect: cellular component
Evidence codes: IPI physical interaction

Genes annotated directly (2):
- CCND1 (cyclin D1): part of, IPI PMID:15232106
- CDK6 (cyclin dependent kinase 6): part of, IPI PMID:15232106
